Organism: Escherichia coli K-12
Source: Gene Ontology annotations
Aspect: molecular function
Evidence codes: IBA biological aspect of ancestor; IDA direct assay; IEA electronic annotation

Genes annotated directly (2):
- asnB (asparagine synthetase B): enables, IDA PMID:7907328
- asnA (asparagine synthetase A): enables, IDA PMID:1369484; IDA PMID:4895361; IEA; IBA

GO term: aspartate-ammonia ligase activity
Catalysis of the reaction: ATP + L-aspartate + NH4+ = AMP + diphosphate + L-asparagine.
Identifier: GO:0004071
Parent terms: is a ammonia ligase activity
